Organism: Mus musculus
Source: Gene Ontology annotations
Aspect: molecular function
Evidence codes: IBA biological aspect of ancestor; IEA electronic annotation; IMP mutant phenotype; ISO sequence orthology; ISS sequence or structural similarity

Genes annotated directly (4):
- Trmt9b: enables, IEA; ISO
- Bcdin3d (BCDIN3 domain containing): enables, ISS; IEA; ISO
- Trdmt1: enables, IMP PMID:16424344; IEA; ISO PMID:16424344
- Ftsj1 (FtsJ RNA 2'-O-methyltransferase 1): enables, IEA

Genes annotated directly: enables, IBA (4):
Lcmt2 Trmt5 Tyw3 Tyw2

Further genes annotated to more specific terms (24):
Alkbh8 Mettl1 Mettl2 Mettl6 Mettl8 Nsun2 Nsun3 Nsun4 Nsun6 Tarbp1 Thumpd2 Thumpd3 Trmo Trmt1 Trmt10a Trmt10b Trmt10c Trmt11 Trmt13 Trmt1l Trmt2a Trmt2b Trmt44 Trmt61a

GO term: tRNA methyltransferase activity
Catalysis of the transfer of a methyl group from a donor to a nucleoside residue in a tRNA molecule. The methyl group can be transfered to the nucleobase or to the ribose group of the nucleoside.
Identifier: GO:0008175
Parent terms: is a RNA methyltransferase activity; is a catalytic activity, acting on a tRNA
Child terms with annotated genes: tRNA (uridine) methyltransferase activity (5); tRNA (guanine) methyltransferase activity (12); tRNA (adenine) methyltransferase activity (4); tRNA (cytidine) methyltransferase activity (10)
